# PD082187

Organism: Homo sapiens
Source: Probes & Drugs

Targets (5):
- DFR1: biochemical pActivity 9.66
- HT1: biochemical pActivity 5.59
- SLC2A1 (solute carrier family 2 member 1): biochemical pActivity 5.53
- DHFR (dihydrofolate reductase): biochemical pActivity 8.19
- LMGT2: biochemical pActivity 5.58
